Organism: Homo sapiens
Source: GenCC gene-disease validity submissions

Genes (1):
- LYRM7 (LYR motif containing 7): strong (autosomal recessive, Labcorp Genetics (formerly Invitae)) PMID:24014394 PMID:26912632

Disease: mitochondrial complex III deficiency nuclear type 8
Identifier: MONDO:0014364
